microRNA set: C1QBP
Species: Homo sapiens
Database: miEAA, NPInter precursor

microRNAs (5):
- hsa-mir-99b
- hsa-mir-6807
- hsa-mir-99a
- hsa-mir-30c-1
- hsa-mir-320a
